LINC00494
Homo sapiens, Enrichr library lncHUB lncRNA Co-Expression

Set type: genes whose expression correlates most with the named gene across public RNA-seq samples
Resource: https://amp.pharm.mssm.edu/lnchub/

Genes (100):
- ACAD10 (acyl-CoA dehydrogenase family member 10)
- ACSM2A (acyl-CoA synthetase medium chain family member 2A)
- AMN (amnion associated transmembrane protein)
- APBB1IP (amyloid beta precursor protein binding family B member 1 interacting protein)
- BCL2L1 (BCL2 like 1)
- BICC1 (BicC family RNA binding protein 1)
- BICDL1 (BICD family like cargo adaptor 1)
- BIN1 (bridging integrator 1)
- BIVM (basic, immunoglobulin-like variable motif containing)
- BLK (BLK proto-oncogene, Src family tyrosine kinase)
- BLOC1S5 (biogenesis of lysosomal organelles complex 1 subunit 5)
- C12orf43 (chromosome 12 open reading frame 43)
- CCDC198 (coiled-coil domain containing 198)
- CDH6 (cadherin 6)
- CDK10 (cyclin dependent kinase 10)
- CLTRN (collectrin, amino acid transport regulator)
- COQ9 (coenzyme Q9)
- CREB5 (cAMP responsive element binding protein 5)
- CYREN (cell cycle regulator of NHEJ)
- DCDC2 (doublecortin domain containing 2)
- DENND1C (DENN domain containing 1C)
- DRICH1 (aspartate rich 1)
- DYNC2LI1 (dynein cytoplasmic 2 light intermediate chain 1)
- ENKD1 (enkurin domain containing 1)
- EPS8L2 (EPS8 signaling adaptor L2)
- FAHD1 (FAH domain containing oxaloacetate decarboxylase 1)
- FGFR4 (fibroblast growth factor receptor 4)
- FLRT3 (fibronectin leucine rich transmembrane protein 3)
- FXYD2 (FXYD domain containing ion transport regulator 2)
- GALNT11 (polypeptide N-acetylgalactosaminyltransferase 11)
- GALNT14 (polypeptide N-acetylgalactosaminyltransferase 14)
- GDA (guanine deaminase)
- GGT1 (gamma-glutamyltransferase 1)
- GGTLC2 (gamma-glutamyltransferase light chain 2)
- GLB1L (galactosidase beta 1 like)
- HNF1B (HNF1 homeobox B)
- HOGA1 (4-hydroxy-2-oxoglutarate aldolase 1)
- HOXA3 (homeobox A3)
- IL17RB (interleukin 17 receptor B)
- ITM2B (integral membrane protein 2B)
- KAAG1 (kidney associated DCDC2 antisense RNA 1)
- KANSL1L (KAT8 regulatory NSL complex subunit 1 like)
- KCP (kielin cysteine rich BMP regulator)
- KIF12 (kinesin family member 12)
- LAT (linker for activation of T cells)
- LIMD2 (LIM domain containing 2)
- LTB (lymphotoxin beta)
- LYG1 (lysozyme g1)
- METTL27 (methyltransferase like 27)
- MSH5-SAPCD1 (MSH5-SAPCD1 readthrough (NMD candidate))
- MYOM3 (myomesin 3)
- NHERF4 (NHERF family PDZ scaffold protein 4)
- NINL (ninein like)
- NIT2 (nitrilase family member 2)
- PAPLN (papilin, proteoglycan like sulfated glycoprotein)
- PAX2 (paired box 2)
- PDF (peptide deformylase, mitochondrial)
- PDZK1 (PDZ domain containing 1)
- PDZK1IP1 (PDZK1 interacting protein 1)
- PGGHG (protein-glucosylgalactosylhydroxylysine glucosidase)
- PIK3AP1 (phosphoinositide-3-kinase adaptor protein 1)
- PJVK (pejvakin)
- PKHD1 (PKHD1 ciliary IPT domain containing fibrocystin/polyductin)
- PLEKHH2 (pleckstrin homology, MyTH4 and FERM domain containing H2)
- POLM (DNA polymerase mu)
- PTH2R (parathyroid hormone 2 receptor)
- RBPMS (RNA binding protein, mRNA processing factor)
- RGS14 (regulator of G protein signaling 14)
- RHEX (regulator of hemoglobinization and erythroid cell expansion)
- RSPH14 (radial spoke head 14 homolog)
- SAPCD1 (suppressor APC domain containing 1)
- SEC14L6 (SEC14 like lipid binding 6)
- SEPTIN1 (septin 1)
- SHISAL2A (shisa like 2A)
- SHMT1 (serine hydroxymethyltransferase 1)
- SIT1 (signaling threshold regulating transmembrane adaptor 1)
- SKAP1 (src kinase associated phosphoprotein 1)
- SLC17A1 (solute carrier family 17 member 1)
- SLC22A5 (solute carrier family 22 member 5)
- SLC3A1 (solute carrier family 3 member 1)
- SLCO4C1 (solute carrier organic anion transporter family member 4C1)
- SMIM32 (small integral membrane protein 32)
- SMTNL2 (smoothelin like 2)
- SNX29 (sorting nexin 29)
- SPMIP1 (sperm microtubule inner protein 1)
- SULT1C4 (sulfotransferase family 1C member 4)
- TBC1D10C (TBC1 domain family member 10C)
- TMEM139 (transmembrane protein 139)
- TMEM140 (transmembrane protein 140)
- TMEM176A (transmembrane protein 176A)
- TNFAIP8 (TNF alpha induced protein 8)
- TNFSF12-TNFSF13 (TNFSF12-TNFSF13 readthrough)
- TNFSF13 (TNF superfamily member 13)
- TPK1 (thiamin pyrophosphokinase 1)
- TRABD2B (TraB domain containing 2B)
- TRIM38 (tripartite motif containing 38)
- TRIM52 (tripartite motif containing 52)
- TSPAN33 (tetraspanin 33)
- WDR91 (WD repeat domain 91)
- ZNF83 (zinc finger protein 83)
